Disease: male infertility due to acephalic spermatozoa
Species: Homo sapiens
Database: Alliance of Genome Resources disease annotations
Description: A spermatogenic failure characterized by male infertility caused by a majority of spermatozoa lacking heads.
Identifier: DOID:0112311
Synonyms: acephalic spermatozoa syndrome
Parent terms: is a spermatogenic failure
Child terms with annotated genes: spermatogenic failure 21 (1); spermatogenic failure 16 (1); spermatogenic failure 31 (1); spermatogenic failure 26 (1)
Evidence codes: IEA electronic annotation

Associated genes (3):
- CCDC159 (coiled-coil domain containing 159): implicated via orthology, IEA based on Ccdc159 (Mmu)
- CCDC188 (coiled-coil domain containing 188): implicated via orthology, IEA based on Ccdc188 (Mmu)
- CNTROB (centrobin, centriole duplication and spindle assembly protein): implicated via orthology, IEA based on Cntrob (Rno)

Further genes annotated to more specific terms (4):
- BRDT (bromodomain testis associated)
- PMFBP1 (polyamine modulated factor 1 binding protein 1)
- SUN5 (Sad1 and UNC84 domain containing 5)
- TSGA10 (testis specific 10)
